Organism: Homo sapiens
Source: DGIdb

Targets (4):
- CD3D (CD3 delta subunit of T-cell receptor complex): binder; ChEMBL
- CD3E (CD3 epsilon subunit of T-cell receptor complex): antibody, binder; ChEMBL, GuideToPharmacology
- CD3G (CD3 gamma subunit of T-cell receptor complex): binder; ChEMBL
- MS4A1 (membrane spanning 4-domains A1): antibody, binder; ChEMBL, GuideToPharmacology, TTD

Compound: MOSUNETUZUMAB
